Disease: Cystic, Mucinous, and Serous Neoplasms
Species: Homo sapiens
Database: Rat Genome Database disease ontology annotations
Description: Neoplasms containing cyst-like formations or producing mucin or serum.
Identifier: DOID:9008105
Parent terms: is a Glandular and Epithelial Neoplasms
Child terms with annotated genes: cystadenoma (11716); mucinous adenocarcinoma (10); cystadenocarcinoma (11717); signet ring cell adenocarcinoma (4); Mucoepidermoid Tumor (4)
Further genes annotated only to more specific terms: 11719
Evidence codes: IDA direct assay; IEP expression pattern

Genes annotated directly (2):
- MET (MET proto-oncogene, receptor tyrosine kinase): IEP PMID:18208800
- SPP1 (secreted phosphoprotein 1): IDA PMID:16633066
